Organism: Homo sapiens
Source: Human Protein Atlas

Genes (490):
TYW5, TAS2R5, TARBP2, TAF1C, MAP3K12, IDUA, INO80B, MPHOSPH8, ATAD3B, NPIPA2, ZNF354A, YPEL3, PNISR, DEDD2, ZNF783, USP9Y, HINFP, RCCD1, AIP, PIP5K1C, MORN1, ATF6B, ZNF785, ZNF169, PFAS,
MAPKBP1, PBX2, H2BC18, SUPT7L, PABPN1, RUSC1, QSOX2, HPDL, ACD, GTF2F1, MBLAC1, SPIRE2, NPIPA3, COL27A1, ZNF662, SLC66A1, ZNF862, PLCG1, DDX51, ZGLP1, NPIPA5, ARL10, RSRP1, EXD3, UPF3B,
KCND1, CTU1, CENATAC, ESPNL, LSM2, RTL5, GTF2H4, INTS15, PTCHD1, ZNF692, L3MBTL1, PINLYP, TRIM39, CDH24, KLF13, CKMT1B, TTC14, ZNF566, WDR33, CCDC142, ADGRL1, CXXC1, ABCA7, RPP21, IP6K1,
ZNF48, SH2B1, MTA1, ZNF630, CIC, SIN3B, FAM193B, PKD1, MED28, BPTF, NPIPB5, CAD, ZFP41, CDIPT, CLCN6, SLC45A1, NBPF1, SMN1, TRIM65, DNMT3A, H2BC5, KRABD4, NCLN, SLC75A1, ZNF141,
NPIPB3, GEMIN8, CELF6, GAK, ENSG00000284773, PRH1-PRR4, INPP5E, TRIM3, HAUS5, DDX31, CDH23, ATG4B, ZNF502, IKBKG, NOXO1, NTN5, LUC7L2, SAMD10, NRG2, DRD4, ZNF414, GTF2H1, GNL1, SNRNP70, GRIPAP1,
ACAP3, ING4, WRAP73, TBC1D3L, NPIPB12, PCED1A, PLXNA3, DDX39B, ZBTB12, RING1, ARHGEF7, LSM11, PYGO2, DDX17, ZNF841, MC1R, PCGF3, SLC25A27, FNBP4, FZD7, SERF1B, RBM10, SHF, ZNF443, ALKBH4,
NISCH, FAM120B, PPT2, TAS2R14, STX16, INO80E, ANKS3, CCDC57, ARVCF, NFKBIL1, TBCE, CLK2, IP6K2, NGFR, OTUD5, ARGLU1, ZNF182, SRRM1, TOR2A, TMEM80, SMARCC2, LRRC45, DYNC1H1, LRRC14, RPS6KA4,
SAMD11, KLHL17, BTN2A1, PIDD1, CHAD, RBM14, POLK, CCR10, RCE1, KCNAB3, ZNF517, ENSG00000263020, CAPN15, TFAP4, PLEKHA6, MZF1, LRRC24, KYAT1, ZNF550, SLC52A2, LUC7L3, GLIS1, SPIN2A, PRAG1, KLHDC4,
TUBGCP6, ZNF623, OSBPL2, DEF8, SARM1, POGZ, NPIPA8, SNTG2, LRFN4, PRRT2, ZNF786, PRR14, AGAP6, SPINK6, FLCN, CCNP, ABCC10, SPOUT1, CBX7, ZC3H4, MAML1, CERK, DENND6B, MSANTD2, ABHD16A,
EME2, NOL9, RBM19, GTF2H2C, OGT, REC8, ODF2L, BOD1L1, FBXL6, CABIN1, ZNF83, MED22, DGKQ, ZNF512B, TECPR1, GPSM1, PTPRS, KHDC4, YJU2B, LOC128092253, CEP170B, NPDC1, CBFA2T2, ZNF519, SLC35E2B,
HNRNPR, ZNF335, ZNF34, ADCK5, TSPYL2, PHC1, HEATR6, LTO1, CERS5, CDC25B, GNRH1, ZNF250, ANKZF1, NOL12, DAB2IP, DIPK1B, PAGR1, RXRB, CCDC88B, PCDHGA5, USP34, WDR86, TRMT10B, ZNF497, ZNF337,
TRAF2, ZDHHC8, ZNF219, SNRPA, SS18L1, FAM156A, STX10, MDN1, KPTN, IPO9, FBLN7, TAS2R19, CDK9, CAPN10, TRAPPC2, IFFO1, SPIN2B, GDPD5, CLK1, LEMD2, PRRC2A, MRI1, AGAP4, ZNF296, ENSG00000268361,
VPS9D1, TLE2, H3C15, CC2D1A, UTP6, PALB2, PSPN, CROCC, RBM6, TRAF7, LRIG2, CNOT3, HCFC1, FIZ1, WDR83, CD2BP2, ZNF8, ZBTB46, SDCCAG8, IRGQ, ANKS6, PHF1, RNASEH2C, GATD1, LDLRAP1,
MLLT1, PIGZ, CDK11A, CCNL2, OGA, RTEL1, IGSF9B, GOLGA8R, CLK4, ZNF775, RBM5, MAMDC4, NKTR, EP400, NYNRIN, PCDHGA6, SMARCB1, TAS2R20, TMEM120B, DVL2, POMK, TPCN1, TVP23C, PPM1D, SRSF11,
PRR3, TTYH3, TRNAU1AP, CCNT2, KAT2A, P3H3, EHMT2, ZNF197, EGFL8, ZNF263, HCN3, RNF215, RAI1, NINL, ZNF248, ZNF500, ABTB1, COL24A1, ZNF276, STRIP1, CTC1, H2AC25, AARS2, CRTC2, PPP1R37,
TRIM11, MATCAP1, LMNB2, MLLT6, ZNF814, WASHC1, NPIPA9, LAMA5, ATN1, ZNF251, ZRSR2, MXD4, CENPX, DTX3, CEP250, ZNF696, LUC7L, TNFRSF25, OR13A1, BAHCC1, CBFA2T3, ZNF195, SIRT6, TAS2R4, ZSCAN22,
ARFGAP1, NPIPB11, NAB2, GFOD2, KAT6B, VARS2, RASSF7, MUS81, ZMIZ1, DDX24, NTHL1, VPS11, TSPAN9, TAB1, NPIPA1, ZFAND2B, ZDBF2, TSNARE1, MUTYH, ING5, DIS3L2, MARCHF9, SDHAF1, ZNF732, RRP7A,
CPLX3, TUG1, TELO2, INTS3, AP2A2, KRTAP5-1, TMEM25, ZNF133, AP1G2, KMT5C, MRNIP, ZNF514, NEIL1, CKMT1A, NLGN2, PCGF2, ANKRD11, FAM156B, SETD6, LENG8, SAFB2, KAT8, ZNF445, GTPBP2, STRADA,
NPIPA6, CEP295, CEP89, ZNF780B, BCLAF3, CTBP1, UVSSA, SLC25A29, ZNF74, TIGD5, COL13A1, PRR12, PLCXD1, TMC2, SKI, MAGI1, PISD, SETD5, AP4B1, FAN1, MED27, CCDC22, VCPKMT, NPAS4, NPIPB4,
SOX12, HSPA1B, TRMT1, SPRY3, ZNF789, OR2A1, LPCAT4, FAAP100, NUMBL, LSM14A, NBPF15, LY6G5B, ZNF77, GCSAML, UNK

Gene class: Tissue expression cluster 64: Non-specific - Transcription
